Organism: Drosophila melanogaster
Source: FlyBase gene groups

Members (4):
CG15533, CG15534, CG3376, nSMase

Gene group: Sphingomyelinases (SMASE)
Identifier: FBgg0001378
Parent terms: subgroup of Phosphoric diester hydrolases (PDH)
